Kinase: GRK6 (G protein-coupled receptor kinase 6)
Species: Homo sapiens
Database: KEA3, PhosphoSitePlus 2021 library
Content: substrates from PhosphoSitePlus

Substrates (7):
- ADRB2 (adrenoceptor beta 2)
- CXCR4 (C-X-C motif chemokine receptor 4)
- GRK6 (G protein-coupled receptor kinase 6)
- IGF1R (insulin like growth factor 1 receptor)
- LTB4R (leukotriene B4 receptor)
- NHERF1 (NHERF family PDZ scaffold protein 1)
- OCLN (occludin)
